Therapeutic Target Database, clinical trial target

Drugs by highest clinical status
Phase 1: RG7450 (modulator); AMG 509

Function: Metalloreductase that has the ability to reduce both Fe(3+) to Fe(2+) and Cu(2+) to Cu(1+). Uses NAD(+) as acceptor.
EC number: EC 1.16.1.-
Class: Metal ion oxidoreductase
Synonyms: Sixtransmembrane epithelial antigen of prostate 1; STEAP1
Gene: STEAP1
Target: Metalloreductase STEAP1 (STEAP1)
